Cell type: Mesenchymal cell, Uterus, Carcinosarcoma
Species: Mus musculus
Database: CellMarker 2.0
Cell Ontology: CL:0008019
Papers: Kras activation in endometrial organoids drives cellular transformation and epithelial-mesenchymal transition. Oncogenesis 2021 (PMID 34172714)
Tissue: Uterus
Condition: Carcinosarcoma

Marker genes (4):
- Vimentin: experiment (PMID 34172714)
- Zeb1 (zinc finger E-box binding homeobox 1): experiment (PMID 34172714)
- Snai1 (snail family zinc finger 1): experiment (PMID 34172714)
- Cdh2 (cadherin 2): experiment (PMID 34172714)
